Compound: fluoxetine
Species: Rattus norvegicus
Database: DrugCentral

Targets (17):
- Adra2a (adrenoceptor alpha 2A): pKi 5.72; gpcr
- Htr1b (5-hydroxytryptamine receptor 1B): pIC50 7.82; gpcr
- Htr6 (5-hydroxytryptamine receptor 6): antagonist; pKi 5.8; gpcr
- Adra1b (adrenoceptor alpha 1B): pKi 6.22; gpcr
- Slc6a3 (solute carrier family 6 member 3): pKi 6.11; transporter
- Htr2a (5-hydroxytryptamine receptor 2A): antagonist; pKi 6.5; gpcr
- Adra1d (adrenoceptor alpha 1D): pKi 6.22; gpcr
- Slc6a2 (solute carrier family 6 member 2): pKi 6.8; transporter
- Slc6a4 (solute carrier family 6 member 4): pKi 8.7; transporter
- Htr1a (5-hydroxytryptamine receptor 1A): pIC50 7.82; gpcr
- Adra2c (adrenoceptor alpha 2C): pKi 5.72; gpcr
- Adra1a (adrenoceptor alpha 1A): pKi 6.22; gpcr
- Adra2b (adrenoceptor alpha 2B): pKi 5.72; gpcr
- Htr1f (5-hydroxytryptamine receptor 1F): pIC50 7.82; gpcr
- Htr1d (5-hydroxytryptamine receptor 1D): pIC50 7.82; gpcr
- Htr2c (5-hydroxytryptamine receptor 2C): pKi 6.96; gpcr
- Kcnc1 (potassium voltage-gated channel subfamily C member 1): pIC50 4.88; ion channel
